# pyrimidine deoxyribonucleosides degradation

Organism: Homo sapiens
Source: HumanCyc, ConsensusPathDB

Genes (4):
CDA, TYMP, UPP1, UPP2
